# GOCC_U12_TYPE_SPLICEOSOMAL_COMPLEX

Organism: Mus musculus
Source: MSigDB 2026.2.Mm, GO cellular component

U12-type spliceosomal complex

Members (65):
- Armc7 (armadillo repeat containing 7)
- Bud13 (BUD13 homolog)
- Cdc5l (cell division cycle 5-like)
- Cdc5lrt8 (cell division cycle 5 like, retrotransposed 8)
- Cdc5lrt9 (cell division cycle 5 like, retrotransposed 9)
- Cenatac (centrosomal AT-AC splicing factor)
- Cript (cysteine-rich PDZ-binding protein)
- Crnkl1 (crooked neck pre-mRNA splicing factor 1)
- Cwc15 (CWC15 spliceosome-associated protein)
- Cwc22 (CWC22 spliceosome-associated protein)
- Cwc22rt3 (CWC22 spliceosome-associated protein, retrotransposed 3)
- Cwc27 (CWC27 spliceosome-associated protein)
- Ddx23 (DEAD box helicase 23)
- Dhx15 (DEAH-box helicase 15)
- Dhx16 (DEAH-box helicase 16)
- Eftud2 (elongation factor Tu GTP binding domain containing 2)
- Gpkow (G patch domain and KOW motifs)
- Lsm7 (LSM7 homolog, U6 small nuclear RNA and mRNA degradation associated)
- Pdcd7 (programmed cell death 7)
- Phf5a (PHD finger protein 5A)
- Plrg1 (pleiotropic regulator 1)
- Ppil2 (peptidylprolyl isomerase (cyclophilin)-like 2)
- Prpf3 (pre-mRNA processing factor 3)
- Prpf31 (pre-mRNA processing factor 31)
- Prpf4 (pre-mRNA processing factor 4)
- Prpf4b (pre-mRNA processing factor 4B)
- Prpf6 (pre-mRNA splicing factor 6)
- Prpf8 (pre-mRNA processing factor 8)
- Rbm41 (RNA binding motif protein 41)
- Rbm48 (RNA binding motif protein 48)
- Rbmx2 (RNA binding motif protein, X-linked 2)
- Rnf113a1 (ring finger protein 113A1)
- Rnf113a2 (ring finger protein 113A2)
- Rnpc3 (RNA-binding region (RNP1, RRM) containing 3)
- Sart1 (squamous cell carcinoma antigen recognized by T cells 1)
- Scnm1 (sodium channel modifier 1)
- Sf3b1 (splicing factor 3b, subunit 1)
- Sf3b2 (splicing factor 3b, subunit 2)
- Sf3b3 (splicing factor 3b, subunit 3)
- Sf3b4 (splicing factor 3b, subunit 4)
- Sf3b5 (splicing factor 3b, subunit 5)
- Sf3b6 (splicing factor 3B, subunit 6)
- Snip1 (Smad nuclear interacting protein 1)
- Snrnp200 (small nuclear ribonucleoprotein 200 (U5))
- Snrnp25 (small nuclear ribonucleoprotein 25 (U11/U12))
- Snrnp35 (small nuclear ribonucleoprotein 35 (U11/U12))
- Snrnp40 (small nuclear ribonucleoprotein 40 (U5))
- Snrnp48 (small nuclear ribonucleoprotein 48 (U11/U12))
- Snrpb (small nuclear ribonucleoprotein B)
- Snrpd1 (small nuclear ribonucleoprotein D1)
- Snrpd2 (small nuclear ribonucleoprotein D2)
- Snrpd3 (small nuclear ribonucleoprotein D3)
- Snrpe (small nuclear ribonucleoprotein E)
- Snrpf (small nuclear ribonucleoprotein polypeptide F)
- Snrpg (small nuclear ribonucleoprotein polypeptide G)
- Snu13 (SNU13 homolog, small nuclear ribonucleoprotein (U4/U6.U5))
- Snw1 (SNW domain containing 1)
- Srrm1 (serine/arginine repetitive matrix 1)
- Srrm2 (serine/arginine repetitive matrix 2)
- Txnl4b (thioredoxin-like 4B)
- Usp39 (ubiquitin specific peptidase 39)
- Ybx1 (Y box protein 1)
- Zcrb1 (zinc finger CCHC-type and RNA binding motif 1)
- Zmat5 (zinc finger, matrin type 5)
- Zrsr2 (zinc finger (CCCH type), RNA binding motif and serine/arginine rich 2)

Exact source: GO:0005689
